Organism: Homo sapiens
Source: miEAA, miRTarBase mature

microRNAs (23):
- hsa-miR-124-3p
- hsa-miR-128-1-5p
- hsa-miR-128-3p
- hsa-miR-153-3p
- hsa-miR-199a-5p
- hsa-miR-203a-3p
- hsa-miR-204-5p
- hsa-miR-211-5p
- hsa-miR-22-3p
- hsa-miR-26b-5p
- hsa-miR-30a-5p
- hsa-miR-30b-5p
- hsa-miR-30c-2-3p
- hsa-miR-30c-5p
- hsa-miR-30d-5p
- hsa-miR-30e-5p
- hsa-miR-335-5p
- hsa-miR-34a-5p
- hsa-miR-34b-3p
- hsa-miR-34c-5p
- hsa-miR-410-3p
- hsa-miR-486-5p
- hsa-miR-506-3p

microRNA set: SNAI1
